GO term: single-stranded DNA helicase activity
Species: Bos taurus
Database: Gene Ontology annotations
Description: Catalysis of the reaction: ATP + H2O = ADP + phosphate, in the presence of single-stranded DNA; drives the unwinding of a DNA helix.
Identifier: GO:0017116
Synonyms: single-stranded DNA-dependent ATP-dependent DNA helicase activity; single-stranded DNA-dependent ATPase activity; ssDNA-dependent ATP-dependent DNA helicase activity; ssDNA-dependent ATPase activity
Parent terms: is a DNA helicase activity
Child terms with annotated genes: single-stranded 3'-5' DNA helicase activity (3)
Aspect: molecular function
Evidence codes: IBA biological aspect of ancestor; IEA electronic annotation; ISS sequence or structural similarity

Genes annotated directly (11):
- DSCC1 (DNA replication and sister chromatid cohesion 1): contributes to, IEA
- CHTF18 (chromosome transmission fidelity factor 18): contributes to, IBA; IEA
- CHTF8 (chromosome transmission fidelity factor 8): contributes to, ISS
- PIF1 (PIF1 5'-to-3' DNA helicase): enables, IEA
- HELQ (helicase, POLQ like): enables, IBA
- RFC2 (replication factor C subunit 2): contributes to, ISS
- RFC4 (replication factor C subunit 4): contributes to, IEA
- HELB (DNA helicase B): enables, IBA; IEA
- POLQ (DNA polymerase theta): enables, IEA
- DNA2 (DNA replication helicase/nuclease 2): enables, IEA; ISS
- RFC3 (replication factor C subunit 3): contributes to, ISS

Genes annotated directly: contributes to, IBA (5):
- MCM3 (minichromosome maintenance complex component 3)
- MCM5 (minichromosome maintenance complex component 5)
- MCM7 (minichromosome maintenance complex component 7)
- MCM8 (minichromosome maintenance 8 homologous recombination repair factor)
- MCM9 (minichromosome maintenance 9 homologous recombination repair factor)

Further genes annotated to more specific terms (2):
DHX9, MCM6
